Organism: Homo sapiens
Source: Enrichr library Rummagene transcription factors
Set type: gene sets mined from supplementary tables of open-access papers
Resource: https://rummagene.com/

Genes (26):
AP4E1, CREBBP, ERCC1, ESD, FOSL2, GPX8, PAPPA, PLEKHG4, PPP2R2C, RAB32, RIPK3, RPAIN, RSPO3, S1PR3, SEC16B, SERBP1, UQCR10, ZNF25, ZNF398, ZNF486, ZNF506, ZNF679, ZNF722, ZNF735, ZSCAN25,
ZSCAN30

Set: PMC3470785-NIHMS377161-supplement-14.pdf-374-ZNF397OS ZSCAN30
Study: PMC3470785
